500 down regulated genes in A549 cells infected with COVID-19 extracted from GSE147507
Homo sapiens, Enrichr library COVID-19 Related Gene Sets 2021

Study: GSE147507
Set type: gene sets from coronavirus studies: infection signatures, host interactors and screen hits
Resource: https://maayanlab.cloud/covid19/

Genes (456):
DMPK, MVK, MYEOV, VASN, ITPKC, PANX2, FAM110A, ARHGEF10L, INPP5E, NPTX1, FAT1, NR0B1, CAPN10, CAD, OTUD7A, ZFYVE26, MVP, SMIM5, SCNN1D, SLC34A3, TELO2, WDR83OS, NCOR2, MGAT4B, STX3,
MARVELD1, NDUFB2, TAGLN2, NLGN3, LBH, CLTB, PODNL1, URM1, MRPL54, NDRG4, HTT, PDZK1, ZNF324B, PAPLN, ARHGAP1, PTPN18, PHF19, TSPAN1, PRSS53, COL1A1, RPL10, PLB1, NAV2, VPS37C, ALDH16A1,
PINK1, TTLL12, SETD1B, TGFB1I1, KCTD7, DDIT3, CYB561D1, MSI2, FBXO10, KATNB1, CYB5R5, TP53I3, HAPLN3, CLDN14, EFNA2, MFNG, IPO13, COL7A1, ADAMTS15, FLII, ADRA1B, LTB4R, HPS1, CTSD, LONRF2,
DSCAML1, AHNAK, LMCD1, MEF2D, VAT1, MAPK8IP3, MAP3K14, CDK10, SAT2, TOLLIP, ARHGEF18, NIPAL4, GLI4, ADI1, PEX10, HS1BP3, PRRT2, TRPV1, NUMBL, SOX13, EPHB3, CHST3, NPC1, STOX2, UAP1L1,
RYR3, ADA, SQSTM1, SFN, SLC16A13, OBSL1, NACC2, KCNC4, REPIN1, TPRA1, MZT2A, RHOBTB2, GCAT, IFITM10, ZBED1, PVRIG, ETS2, PODXL, PLEKHM1, LMNA, TET3, MSC, RAB40A, SLC9A3, BOLA1,
STAG3, SNX8, SAPCD2, TSPO, FNIP2, ZFTRAF1, NEU4, MFSD12, ACP6, PREX1, PGPEP1, NPAS1, TMEM208, ALDH3B1, CRTC1, ARID1B, WNK1, PEPD, KLHL21, ORAI2, PRRT3, ZHX2, FASN, DDX39A, TRABD2B,
GNPTG, SAC3D1, NT5DC2, DYSF, RAP1GAP, GSTZ1, RNF44, QRICH2, SH3PXD2A, NECAB2, BTBD9, AACS, CILP2, PMF1, MAZ, CHGA, PPP1R15A, COMTD1, GAL, SLC1A5, WBP2, SGK2, SYNE2, CERK, SIRPA,
APC2, FBRSL1, MPC1, LENG8, PLEKHA7, DLL4, SLC25A25, GJD3, TBL3, NSMF, ARFGAP2, DCTN3, BCAT2, PRELID1, ANKRD11, PTRHD1, ULK3, TMEM129, CDKN2C, SMPD1, LFNG, KRT4, FBXW9, IL3RA, ZNF469,
DUS3L, SLC37A4, GGN, RPS19BP1, IGDCC4, CAMKK1, HERC1, CLCN7, DVL2, MZF1, INF2, TIMP2, PEMT, SLC39A13, VIM, OSGIN1, FAM174B, DYRK1B, PLEKHG6, PLA2G4C, POLE4, ATP6V0E2, METRN, MTMR11, KCNAB2,
VEGFB, HMOX1, COPRS, COPE, MEGF6, ATG2A, NEURL3, RAB40B, PLK3, CCDC78, PLCXD2, SNN, TRAPPC6A, ITGA11, RETSAT, CORO1B, COL4A2, DCST2, NUDT14, DGKQ, KLHDC7A, BEX2, SLC36A1, DACT1, FBXL8,
SLC2A1, ANPEP, YPEL1, NUDT17, CLN8, ACAP1, CARD14, SRPK3, IGLON5, CCDC17, IGSF9B, PCDHGC3, MBD3, ATP9A, ATP13A1, PKD1, GPRC5C, AP1M2, SREBF1, GNPDA1, RABEP2, KLC4, GEM, RNPEPL1, LPIN1,
PACS2, VASH1, ASB1, ZNF575, BMF, HMG20B, ZNF219, RHOD, TLN2, ADHFE1, MZT2B, PSKH1, COL20A1, HERC2, JRK, CHRNB4, KIAA1217, ABHD4, ADAM19, IRAK1, ADCK5, ENG, SLC16A8, TCTA, MDGA1,
FA2H, STX1B, PMEPA1, RNF224, SHH, FASTK, TSPAN10, SPTAN1, AKR1A1, NOXO1, HECTD3, CNNM3, TAF1C, ZNF524, MNT, PLEKHA6, MEX3B, PDRG1, NOX1, SIRT7, MAFG, FDXR, ACTR1B, AMDHD2, PDXK,
PRIMA1, HMGXB3, AKAP13, TNFRSF10D, ESPNL, A4GNT, LRP3, CDH4, HOXB6, TRPM2, NEU1, MAP3K3, MLXIP, THOC6, NXNL2, EEIG1, PTCH2, RALY, CORO2B, PPP1R3B, NUPR1, RNF185, TESK2, P4HTM, BBC3,
ACAP3, TMEM91, CEP170B, ULK1, SUSD5, CIB1, PLEC, CHAC1, FAM43B, SYNE1, ATXN1, PXN, NEURL1B, MXD3, MXD4, TBC1D7, TAGLN, COL4A4, FAM161B, MEPCE, ADCY5, ATP6V0D1, CEMP1, SPRED3, PCDHA12,
CYP4F11, EML5, DOK3, RTN4R, AMH, TEP1, MXRA8, WNT9A, BEST3, L3MBTL1, NBEAL2, LSS, ZNF785, PTPN14, AGO2, FLCN, TRIB3, PKD1L2, ART5, P2RY2, SPNS1, ANKH, UNKL, FRMD8, PRKAR1B,
AP5Z1, PLEKHJ1, COL27A1, CDK4, FIZ1, GRIN2C, TPRG1L, TNRC6C, SLC38A7, RERE, UPP1, SYNM, TRIOBP, DDA1, PCDHAC1, KCTD15, SFRP5, SMPD3, ABCB6, LRFN4, NDOR1, IQGAP3, ABHD2, DGCR6L, TCN2,
CXXC5, SH2D5, COQ4, AHNAK2, WDR81, ITPA, PHLDB1, HDAC5, MATN2, EEPD1, FOXK1, POLR2A, PRODH, NAGLU, SLC35A4, RRAGD, WNT4, METTL22, KIRREL3, ISCU, EP400, CARS2, SERPINE1, TRIP6, PRADC1,
SLC67A1, BAIAP2, DNAJB2, VPS18, PCDHA11, NADSYN1
